# FOXO3

Organism: Mus musculus
Source: Enrichr library JASPAR PWM Mouse 2025
Set type: genes with a predicted binding motif of a transcription factor near the promoter
Resource: https://jaspar.elixir.no/

Genes (2500):
A1bg, A1cf, A3galt2, A4gnt, Aadacl4, Aars1, Aasdhppt, Aatf, Aatk, Abca2, Abca4, Abca6, Abca9, Abcc5, Abcc9, Abhd14a, Abhd14b, Acaca, Acad10, Acad8, Acads, Acan, Acbd5, Acbd6, Accsl,
Acer2, Ccr9, Ackr4, Acmsd, Acot1, Acot9, Acoxl, Acp3, Acrv1, Acsl3, Acsm1, Actg2, Actr1a, Actrt3, Acvr1b, Acvr2a, Adam18, Adam2, Adam28, Adam7, Adamts13, Adamts17, Adamts20, Adat3, Adck5,
Add2, Add3, Adgrf4, Adgrv1, Adh7, Adipor2, Adprm, Adra1a, Adra1b, Aebp2, Afdn, Agbl2, Agpat4, Agtpbp1, Agtr2, Agxt, Ahcy, Aim2, Ak1, Ak7, Akap11, Akap3, Akap4, Akap7, Akr1b10,
Akr1d1, AKR7L, Akt1s1, Aldh16a1, Aldh3a1, Aldh3a2, Aldh3b2, Aldh8a1, Alg1, Alkbh5, Alkbh8, ALPP, Alyref, Amotl1, Amtn, Anapc1, Anapc4, Ang, Angpt1, Angptl3, Ankfn1, Ankrd37, Ankrd40, Ankrd44, Ankrd55,
Anks4b, Ano7, Antxrl, Anxa1, Anxa10, Anxa11, Anxa13, Anxa9, Aoc1, Ap4s1, Apaf1, Aplf, Aplnr, Apobec1, Apol7a, Apom, Apool, Aqp4, Aqp9, Arfgap1, Arfgef3, Arhgap28, Arhgap29, Arhgap9, Arhgef12,
Arhgef5, Arid1a, Arid3c, Arid5b, Arih2, Arl11, Arl8a, Armc12, Armc2, Armc3, Armcx5, Arpc1b, Arsj, Art3, Artn, Arvcf, Asah2, Asb11, Asb12, Asb13, Asb14, Asb7, Asb9, Ascl3, Ascl4,
Aspn, Asprv1, Aste1, Asz1, Atad1, Atg2a, Atg4a, Atic, Atl3, Atp13a4, Atp2c2, Atp5f1e, Atp5if1, ATP5MGL, Atp5mk, Atp6v0d2, Atp6v1e1, Aurka, Aurkb, Avl9, Avpr1a, Awat1, Awat2, B3galt1, B3galt2,
B4galnt3, B4gat1, Baat, Babam2, Bag6, Baiap2, Baz2b, Bbox1, Bbs2, Bbs9, Bcas3, Bche, Bcl10, Bcl2a1a, Bcl2l14, Bcl2l2, Bdkrb2, Best3, Bex4, Bfar, Bglap, Bhmt, Bin2, Birc3, Blk,
Bltp3b, Bmf, Bmp15, Bmp5, Boc, Bola1, Bola3, Borcs5, Bpi, Bpifa1, Bpifa3, Bpnt1, Braf, Brca1, Brca2, Brcc3, Brdt, Brinp1, Brip1, Brms1l, Brs3, Btbd6, Btbd8, Btg1, BUB1B-PAK6,
C1d, C1qtnf1, C1qtnf7, C3ar1, C4a, Ca14, Ca5b, Ca8, Cables1, Cabyr, Cacna1d, Cacna2d3, Cacnb2, Cacng3, Calcrl, Calml3, Camk4, Camsap3, Capsl, Capza1, Capzb, Cpb1, Card6, Carhsp1, Casd1, Casp12,
Casr, Catsperg2, Cav1, Cav2, Cav3, Cavin2, Cblif, Cbr1, Cbr3, Cbx1, Cby3, Ccdc116, Ccdc15, Ccdc150, Ccdc154, Ccdc180, Ccdc181, Ccdc184, Ccdc198, Ccdc201, Ccdc32, Ccdc42, Ccdc47, Ccdc51, Ccdc66,
Ccdc70, Ccdc88b, Ccdc89, Ccl2, CCL23, Ccl27a, Ccl5, Ccm2l, Ccn2, Ccnb3, Ccnt1, Ccr1, Ccr3, Ccr5, Ccs, Cct6b, Cct8, CCZ1B, Cd1d1, Cd200r1, Cd207, Cd24a, Cd27, Cd28, Cd300lf,
Cd38, Cd4, Cd59a, Cd80, Cd83, Cdc20b, Cdc25b, Cdc34, Cdc42ep3, Cdc45, Cdc5l, Cdc6, Cdc7, Cdh10, Cdh15, Cdh17, Cdh19, Cdh20, Cdh23, Cdh9, Cdhr3, Cdk2ap1, Cdk8, Cdkal1, Cdkn2a,
Cdr2l, Cds2, CDY2A, Cebpz, Cel, Cela1, Celf6, Cenpc1, Cenpl, Cenpn, Cenpo, Cep112, Cep135, Cep152, Cep44, Cept1, Cerkl, Cers4, Ces1g, CES2, CES3, Cetn3, Cfap107, Cfap206, Cfap276,
Cfap299, Cfap69, Cfhr1, Cgrrf1, Champ1, Chchd1, Chchd4, Chchd6, Chek1, Chga, Chia1, Chl1, Chrm4, Chrna6, Chst13, Ciao3, Ciapin1, Cimip1, Cimip6, Ckap2, Ckap2l, Ckap5, CKMT1B, Cks1b, Clasp1,
CLCA4, Clcn7, Cldn10, CLDN34, Cldn7, Cldn8, Cldnd2, Clec10a, Clec1b, Clec2d, Clec3a, CLEC4C, Clec4d, Clec4n, Clic6, Clip3, Cln8, Clns1a, Clrn1, Clrn3, Cmc2, Cmc4, Cmpk1, Cnga4, Cngb3,
Cnih4, Cnn1, Cnnm3, Cnot11, Cnot6, Cnot7, Cnot9, Cnppd1, Cnrip1, Cnst, Cntf, Cntln, Cntn5, Cntn6, Cntnap2, Cog1, Cog3, Col5a2, Col8a1, Colec12, Colgalt2, Commd10, Commd2, Copa, Cops2,
Cops3, Cops6, Coq5, Coq6, Coq9, Coro1a, Cox11, Cox20, Cox5a, Cox7a1, Cox7b2, Cpa2, Cpa4, Cpne1, Cpne2, Cpped1, Cpvl, Cramp1, Crb1, Crb3, Creb3l2, Creb3l3, Crebrf, Cripto, Crisp2,
Crisp3, Crocc2, Crot, Crtam, Csf3r, Csgalnact2, Csmd2, Csnk2a2, Csnk2a2ip, Csrp1, Csrp2, Cst3, Csta1, Cstf1, Cstf2t, Cstpp1, CTAG1B, Ctdp1, Ctf1, Ctla4, Ctsc, Ctsf, Ctsk, Ctso, Ctss,
Cul4b, Cul5, Cwc25, Cxcl10, Cxcl3, Cxcr4, Cxcr6, Cyfip1, Cylc1, CYP2A7, Cyp2e1, CYP2J2, Cyp2r1, CYP3A5, CYP4F12, Cyp4f18, CYP4F8, Cyp7b1, Cytip, Cyth4, Dapk1, Dapp1, Dars2, Daw1, Dbr1,
Dcaf17, DCAF4L2, Dcaf8, Dck, Dclre1b, Dcn, Dcp2, Dcun1d1, Dcun1d4, Ddah1, Ddb2, Ddi1, Ddi2, Ddx1, Ddx11, Ddx18, Ddx27, Ddx55, Defa6, DEFB103B, DEFB105B, DEFB107A, DEFB110, DEFB116, DEFB128,
DEFB132, DEFB136, Dele1, Dennd2a, Depdc1a, Dgat2l6, DGCR6L, Dgkb, Dgke, Dguok, Dhdh, Dhfr, Dhrs1, Dhrs2, Dhrs7, Diaph3, Dipk1c, Disp1, Dkc1, Dkk4, Dlc1, Dlx6, Dmac2, Dmrt3, Dmtf1,
Dnaaf10, Dnah12, Dnah14, Dnah5, DNAH7, Dnah8, Dnai7, Dnajb1, Dnajb11, Dnajc11, Dnajc12, Dnajc19, Dnajc24, Dnajc5g, Dnal4, Dnmt1, Dnmt3b, Dnph1, Dot1l, Dpagt1, Dpep2, Dpep2nb, Dph1, Dph2, Dpp4,
Dpp6, Dppa3, Dpy30, Dpysl3, Dram2, Drc11, Drc11l, Drc12, Drd3, Dsg2, Dsg3, Dspp, Dstn, Dtd2, Dthd1, Dtwd1, Dusp16, Dut, Dym, Dync1i1, Dync1li1, Dync2i2, Dynlrb1, DYNLT2, Dysf,
E2f4, E2f7, Eapp, Ear3, Ebag9, Echdc1, Echdc3, Eci2, Ect2, Eda, Efcab12, Efcab14, Efcab3, Efcab6, Efhc1, Efna4, Egf, Ehbp1, Ehd1, Eid1, Eif1ax, Eif3h, Eif3i, Eif3m, Eif4a3,
Eif4e, Eif4g1, Elapor1, Elf2, Elk4, Ell2, Eloa, Elob, Elp2, Elp3, Emc7, Emg1, Enam, Engase, Enkur, Eno1, Eno2, Eno4, Enthd1, Entpd4, Epcip, Epgn, Epha7, Eppin, Eps15,
Eps8, Eps8l3, Epsti1, Epx, Erap1, Erbb2, Erc1, Ercc3, Ercc5, Erich1, Erich2, Erich3, Erich5, Ermap, Ermard, Ermn, Errfi1, Etaa1, Etv1, Evi2a, Exd2, Exoc2, Exosc4, Ext1, Extl3,
Eya1, F8a, Fabp1, Fabp2, Fabp6, Faim, Fam107b, Fam114a2, Fam135b, Fam13c, Fam161b, Fam169a, Fam174a, Fam178b, Fam186a, Fam221a, Fam227b, Fam229b, Fam234b, Fam246a, Fam32a, Fam3b, Fam3d, FAM86B1, FAM90A19,
FAM9B, Fance, Fancl, Farsa, Farsb, Fasl, Fastkd2, Fbf1, Fbxl19, Fbxl2, Fbxo17, Fbxo25, Fbxo47, Fbxo8, Fbxw2, Fbxw20, Fcer1a, Fcer2a, Fcho2, Fcrl1, Fdx2, Fgb, Fgf13, Fgf9, Flg, Fgfr1,
Fgfr1op2, Fgg, Fgl2, Fhip1a, Fhip2a, Fhl2, Ficd, Fign, Fjx1, Fkbp6, Fkbp8, Flg2, Flna, Flrt3, FMC1-LUC7L2, Fmo1, Fmo4, Fnbp4, Fndc7, Fnip1, Foxd1, Foxj1, Foxj3, Foxk1, Foxl1,
Fpr1, Fpr2, Fra10ac1, Frmpd2, Fsbp, Fsd2, Fshb, Ftmt, Fto, Fundc2, Fut8, Fxn, Fxyd1, Fxyd7, Fyb1, Fyco1, Fyn, Fyttd1, Fzr1, G6pc3, Gab3, Gabarapl1, Gal3st3, Galnt11, Galnt5,
Galntl6, Galp, Gatb, Gbp2, Gbp4, Gbp5, Gbp6, Gcc1, Gcdh, Gcg, Gcn1, Gcnt1, Gcnt3, Gcsh, Gdf10, Gdpd2, Gen1, Get1, Gfap, Gfra3, Gga2, Ggt6, Ghitm, Gimap4, Gimap6,
Gimd1, Gins3, Gjd4, Gje1, Gk2, Gk5, Gkn1, Glb1l2, Glg1, Glipr1l1, Glmn, Glo1, Glt6d1, Gm14569, Gnat3, Gnb2, Gng10, Gng11, Gngt1, Gnl2, Golga4, Gorab, Gorasp2, Gp2, Gpam,
Gpd2, Gper1, Gpnmb, Gpr141, Gpr143, Gpr156, Gpr171, Gpr18, Gpr34, Gpr37, Gpr75, GPR75-ASB3, Gpr82, Gpr87, Gprasp1, Gprc5c, Gprc6a, Gps2, Grap2, Grin3b, Grm4, Grpel2, Gsap, Gsdma, Gsdmc,
Gskip, Gstk1, Gstm1, GTF2IRD2B, Gtf3a, Gtpbp4, Gtsf1, Gucy2f, Gzmb, H1f1, H2ab2, H2ac21, H2ac4, H2al3, H2bc13, H2bc4, H4C15, Hacd4, Hand2, Hapln2, Hapstr1, Havcr1, Havcr2, Hax1, Hbq1a,
Hc, HCAR3, Hcn3, Hdac10, Hdac8, Hdac9, Heatr3, Hebp1, Hemk1, Hephl1, Herc1, Hgd, Hgh1, Hikeshi, HLA-DMB, HLA-DQB2, Hltf, Hmgxb3, Hmgxb4, Hnf4g, Hnrnpa2b1, Hook3, Hopx, Hoxc12, Hoxc6,
Hpgd, Hpgds, Hrnr, Hsd17b3, Hsd3b1, Hsp90b1, Hspb6, Hspg2, Htr1a, Hus1, Hyal3, Hydin, Hypk, Iba57, Icam2, Icos, Ids, Ier3ip1, Ifi211, Ifi44, Ifit1bl2, Ifit3, Ifna7, Ift122, Ift56,
Ift74, Ift80, Ift88, Igf1, IGFL4, Ikzf2, Il11ra1, Il17f, Il1rl1, Il1rl2, Il2, Il22, Il22ra2, Il36rn, Il4ra, Il5ra, Il9, Immt, Impdh2, Ing3, Inhca, Insig2, Ints13, Ints15, Ints2,
Ints6, Ints6l, Intu, Ipcef1, Iqck, Iqcm, Iqub, Irak1bp1, Irgc, Isca1, Ist1, Itch, Itfg2, Itga10, Itgb6, Itk, Itpr1, Jkamp, Jmjd1c, Jtb, Kansl1, Kbtbd12, Kbtbd3, Kbtbd6, Kbtbd7,
Kcna4, Kcnd3, Kcnh8, Kcnj16, Kcnk1, Kcnk13, Kcnu1, Kctd14, Kctd4, Kdm5b, Kif27, Kif2c, Kif4-ps, KIR2DL4, Sco1, Kitl, Klf1, Klf17, Klf4, Klhdc1, Klhdc9, Klhl40, Klhl5, Klk1, Klk12,
Klk6, Klkb1, Klrb1, Klrc1, Klrd1, Klrg1, Kmo, Knl1, Kpna1, Kremen1, Krr1, Krt20, Krt28, Krt39, KRTAP10-11, KRTAP13-3, Krtap29-1, Krtap3-1, Krtap3-3, Krtap4-1, KRTAP4-3, KRTAP4-5, Krtap7-1, Kxd1, L1cam,
Lactb2, Lama1, Lama4, Lamtor3, Lancl2, Lars1, Lca5, Lca5l, Lce1m, Ldb2, Ldha, Ldhc, Ldlr, Ldoc1, LGALS14, Lgi3, Lgi4, Lgr4, LILRB5, Limd1, Lipc, Liph, Lipi, Lix1l, Llgl1,
Llph, Lmna, Lnx1, LOC107987479, LOC112694756, Lonp1, Loxl2, LPA, Lpar4, Lpar6, Lpin1, Lpin2, Lpin3, Lpl, Lrif1, Lrit2, Lrp1b, Lrr1, Lrrc19, Lrrc3c, Lrrc46, Lrrc49, Lrrc51, Lrrc52, Lrrc66,
Lrrc74b, Lrrd1, Lrrn3, Lrtm3, Lsm4, Lsm8, Lsmem1, Luzp2, Lvrn, Ly6e, Ly6g5c, LY6S, Ly9, Lypd4, Lysmd4, LYZL2, Lyzl6, Lztfl1, Lzts1, M1ap, Mab21l1, Macc1, Macroh2a1, Mad1l1, Mad2l1bp,
Magea10, Mageb16, Mageb18, Mageb6-ps, MAGEC3, Magix, Magohb, Magt1, Mak16, Maml3, Man1a, Mansc4, Map2k2, Map3k19, Map3k2, Map3k8, Map9, Mapk10, Mapk14, Mapk1ip1l, Mapk8, Mapkap1, Mapre2, Marchf1, Marchf6,
Marchf7, Mars1, Mastl, Mbd3l1, Mbd4, Mbip, Mblac1, Mbnl1, Mccc2, Mcm3ap, Mcm4, Mdfic2, Mdh1b, Mdm4, Meak7, Med12, Med21, Med24, Med28, Med6, Mefv, Mei1, Mei4, Meig1, Meikin,
Meioc, Mettl16, Mettl21c, Mettl4, Mettl8, Mettl9, Mfap3, Mfap4, Mfap5, Mfn1, Mgat4c, Mgat4d, Mgp, Mgst2, Mib1, Micu3, Mideas, Mief2, Milr1, Mims1, Minpp1, Mis18a, Mlc1, Mmab, Mmachc,
Mmp12, Mmp13, Mmp14, Mmp25, Mmp27, Mmp3, Mms22l, Mob1a, Mob1b, Mob4, Mocos, Mogat2, Mogs, Morn4, Mpeg1, Mpp4, Mpv17, Mpzl3, Mrgprd, Mrgprg, Mrgprx1, Mrln, Mrpl13, Mrpl32, Mrpl34,
Mrpl44, Mrpl45, Mrpl47, Mrpl50, Mrpl57, Mrps14, Mrps15, Ms4a13, MS4A4E, Ms4a7, Ms4a8a, Msantd2, Msantd5, Msh3, Msmo1, Msmp, Msr1, Msrb2, Mss51, Mstn, Msx2, Mta3, Mtbp, Mtch2, Mtcl3,
Mterf1a, Mtfr1, Mtfr2, Mthfd1, Mthfd2, Mtmr14, Mtr, Mtrf1, Mturn, Muc15, Mug2, Musk, Mustn1, Mx1, Myadm, Myadml2, Myb, Mybphl, Myct1, Myg1, Myh1, Myh15, Myh7, Myl1, Mynn,
Myo1e, Myo1f, Myo6, Myo7b, Mysm1, Myt1, Myzap, MZT2B, N4bp2, Naa35, Nampt, Nanos2, Napepld, Napg, Nat8, Nbdy, Nbr1, Ndc80, Ndn, Ndrg2, Ndufa12, Ndufaf7, Ndufb10, Ndufb8, Ndufs7,
Neil3, Nek11, Nek3, Nek4, Nek9, Nell1, Neurod1, Neurod4, Nfam1, Nfasc, Nfe2l3, Nfkb2, Nfs1, Nfu1, Nfyc, Nhlh1, Nhlh2, Nipsnap3a, Nkain4, Nkx2-5, Nlrc4, Nlrp10, Nlrp12, Nlrp1a, Nlrp4e,
Nlrp9b, Nme6, Nms, Nnt, Noazfp, Nol7, Nol9, Nom1, Nop10, Nop14, Nop9, Nox1, Nox3, Npb, Nphs2, Npw, Npy, Npy1r, Nras, Nrp2, Ntrk3, Nubp2, Nudt1, Nudt11, Nudt16,
Nudt21, Numa1, Nup133, Nup160, Nup210l, Nup42, Nup43, Nup50, Nup98, Nupr1, Nusap1, Nutf2, NUTM2F, Oas1b, Oasl2, Odad2, Odf2l, Odr4, Ogfod2, Ogfrl1, Oip5, Olfm3, Olig3, Omd, Oosp2,
Opalin, Oprm1, Or10a2, Or10a3, OR10AG1, Or10d3, OR10G2, Or10g9, OR10H2, Or10p1, Or10q1, Or10s1, Or10w1, Or10x1, Or10z1, Or11h7, OR11L1, OR12D3, Or13a1, OR13C8, Or13d1, OR13F1, OR14A2, OR14C36, Or1b1,
Or1d2, Or1j4, Or1n1, OR2A1, Or2a25, OR2A4, Or2a5, Or2ag2, OR2AJ1, OR2AK2, OR2AP1, Or2d2, Or2h1, OR2J2, Or2k2, Or2l13, OR2L8, Or2t1, OR2T5, OR2T7, OR2T8, Or2v2, Or2w1, Or2y1, Or3a1,
OR4A16, Or4b1, Or4c11, Or4c12, Or4c15, OR4C16, OR4C45, OR4C46, Or4d10, Or4e1, Or4f15, Or4f17, OR4F29, Or4k1, Or4k15, Or4k2, Or4p4, Or4q3, OR4X2, Or51b4, Or51b6, Or51e2, Or51f1, Or51f2, Or51l1,
Or51q1, OR51T1, OR51V1, Or52a5, OR52E6, Or52m1, Or52n1, Or52n2, Or52n4, Or52p1, Or52r1, Or56a3, Or56a4, Or56b1, Or56b2, OR56B4, OR5AC2, Or5an1, Or5ap2, Or5ar1, Or5as1, Or5au1, Or5b12, OR5B2, Or5b21,
Or5b3, OR5BS1, Or5c1, Or5d14, Or5d16, Or5d18, Or5d3, OR5F1, OR5H15, Or5i1, Or5k3, OR5L1, OR5M1, Or5m8, OR5P2, OR5P3, OR5T2, OR5T3, OR5W2, Or6a2, Or6c1, Or6c65, Or6c76, Or6f1, Or6k2,
Or6k6, Or6n2, OR7A17, OR7D4, OR7E24, OR7G1, OR7G2, OR7G3, Or8a1, Or8b12, Or8b3, Or8d1, Or8d2, Or8d4, OR8G5, OR8H3, Or8k1, Or8k3, OR8K5, OR8U1, Or8u3, Or9a2, Or9g4, OR9G9, Or9i1,
Or9k2, Orm2, Osbpl2, Osr2, Otoa, Otol1, Otop3, Otor, Otud7a, Oxgr1, Oxsm, P2ry13, P2ry14, P2ry6, P3r3urf, Pabpc5, Pacrg, Pagr1a, Paip2b, Palmd, Pan3, Papolb, Paqr3, Paqr5, Pard3,
Pard6g, Parn, Parp11, Parp16, Pax5, Pax9, Pbx4, Pcbd1, Pcdh10, Pcdh17, Pcdha1, Pcdha11, Pcdha2, Pcdha4, Pcdha6, Pcdha8, Pcdha9, Pcdhb4, Pcdhb5, Pcdhb7, Pcdhb9, Pcdhga10, Pcdhga2, Pcdhga4, Pcdhga5,
Pcdhga7, Pcdhga8, Pcdhga9, Pcdhgb1, Pcdhgb2, Pcdhgb5, Pcdhgb6, Pcdhgb7, Pcna, Pcp4, Pcsk5, Pctp, Pdcd10, Pdcd11, Pdcd1lg2, Pdcd2l, Pdcl, Pdcl3, Pde1a, Pde4d, Pde6a, Pde6c, Pde8b, Pdgfrb, Pdk4,
Pdlim3, Pdpk1, Pdss1, Pdzd2, Pear1, Pebp4, Pecam1, Peli1, Pemt, Pes1, Pex14, Pex26, Pex7, Pfdn4, Pfkfb2, Pfkfb4, Pfkm, Pgap1, Pgap2, Pigf, Pggt1b, Pglyrp3, Phb2, Phex, Phf11,
Phf20, Phldb2, Phlpp1, Phox2b, Phtf1, Phyh, Pigbos1, Pigg, Pigk, Pigo, Pigs, Pih1d1, Pih1d2, Pik3c2g, Pik3cg, Pik3r5, Pinx1, Pir, Pisd, Pkd1l1, Pkd1l3, Pkd2l2, Pkig, Pklr, Pla2g12a,
Pla2g1b, Pla2g2c, Pla2g4a, Pla2g4c, Pla2g4e, Pla2g7, Plaat3, Plac1, Plac8l1, Plb1, Plcxd2, Plekhh2, Plet1, Plk4, Plod1, Plp2, Plpp3, Plppr2, Plppr5, Plscr1, Plscr4, Plxna2, Pmel, Pmm2, Pmpcb,
Pnkd, Pnldc1, Pnliprp1, Pnliprp2, PNMA6F, Pnpo, Poc5, Pofut3, Poglut2, Poldip2, Poldip3, Polr1a, Polr1b, Polr1d, Polr2k, Polr3b, Polr3e, Pom121l2, Pon1, Popdc3, Postn, Pot1a, Potefam1, Pou2af1, Pou6f2,
Ppfibp1, Ppie, Ppip5k1, Ppm1d, Ppm1f, PPP1R2B, Ppp1r3a, Ppp2cb, Ppp2r1b, Ppp2r2d, Ppp2r5a, Ppp3cb, Ppp4r3c1, Ppp6r2, Ppt1, Ppy, Praf2, PRAMEF7, Prdx5, Prex2, Prkaa1, Prkch, Prkcsh, Prkd2, Prkn,
Prkrip1, Prl, Prok1, Proser3, Prox1, Prpf19, Prpf40b, Prps1l1, PRR23B, Prr29, Prr30, Prr32, Prr5l, Prrg4, Prss2, Prxl2a, Prxl2c, Psd4, Psen1, Psma2, Psmb2, Psmd12, Ptch1, Ptchd3, Ptcra,
Ptger2, Pth2r, Ptk6, Ptpn21, Ptpra, Ptprb, Ptprh, Ptprq, Ptpru, Ptrh2, Ptrhd1, Pttg1, Pus10, Pxk, Pxylp1, Pygo2, Pym1, Pzp2, Qrfpr, Rab17, Rab18, Rab21, Rab23, Rab27b, Rab2a,
Rab33b, Rab35, Rab38, Rabl2, Rad17, Rad51b, Raet1e, Rag2, Ralgapa1, Ramac, Rapgef5, Rarb, RASA4B, Rasef, Rbbp5, Rbbp9, Rbck1, Rbis, Rbks, Rbm17, Rbm41, Rbm7, Rbm8a, Rbms2, Rbmxl1,
RBMXL3, RBMY1D, Rbp1, Rbp3, Rbpjl, Rcan1, Rcan2, Rcbtb1, Rdh11, Rdh13, Rdh16, Rec114, Reck, Rep15, Rergl, Retnlb, Retreg2, Rexo1, Rflna, Rgs18, Rgs21, Rgs3, Rgsl1, Rhobtb1, RHOXF1,
Rimoc1, Rassf4, Rin3, Riok1, Riox2, Ripk2, Ripply3, Rlig1, Rnase1, Rnase10, Rnase6, RNASE7, Rnaseh1, RNF103-CHMP3, Rnf11, RNF113A, Rnf114, Rnf122, Rnf148, Rnf167, Rnf17, Rnf20, Rnf24, Rnf26, Rnf7,
Rnmt, Romo1, Rora, Rp1l1, Rpap1, Rpap2, Rpap3, Rpf2, Rpgrip1l, Rph3al, Rpl15, Rpl23, Rpl27a, Rpl29, Rpl35, Rpl36al, Rpl39, Rplp2, Rpn1, Rprd2, Rps6ka5, Rptn, Rrad, Rraga, Rrh,
Rrs1, Rsad2, Rsbn1, Rsbn1l, RSPH3, Rsrp1, Rtkn2, Rtl8c, Rtn2, Rtraf, Rttn, Rubcn, Rubcnl, Runx1, Runx2, Rwdd2b, Rxfp1, Ryk, S100a6, S100a9, S100z, S1pr5, Saa4, Sall2, Samd9l,
Samsn1, Sar1a, Sarnp, Sash3, Saxo1, Sbds, Sbk2, Scamp3, Cd36, Scarb1, Scarb2, Sccpdh, Scfd1, Scg2, Scgb3a2, Scgn, Scml4, Scn2a, Scn3a, Scn4b, Scn8a, Scnn1g, Sco2, Scoc, Sdcbp2, Sdf2,
Sdhaf4, Sdhd, Sdr16c5, Sec14l2, Sec22b, Sec24c, Sec31b, Secisbp2, Secisbp2l, Selenbp1, Selenoi, Selenoo, Selenot, Selenow, Selplg, Sema3c, Sema3e, Sema6d, Senp2, Septin10, Septin12, Septin7, Serinc3, SERPINA1, Serpina10,
Serpina1f, SERPINA3, Serpina9, SERPINB1, Serpinb13, SERPINB3, Serpinb5, Serpinb6a, Spic, Serpinb9, Serpind1, Serpinf2, Sertad3, Sesn3, Aig1, Sf3b6, Sfrp4, Sfswap, Sft2d1, SFTPA2, Sgip1, Sgk3, SGO2, Sgpp2, Sh2d1b1,
Sh3bgrl2, Sh3bp5l, Sh3d19, Shld1, Shmt2, Shoc1, Shroom4, SIAH1, Sin3a, Sin3b, Sinhcaf, Sirpb1a, Ska3, Skida1, Skor1, Slc10a2, Slc10a5, Slc10a6, Slc11a1, Slc11a2, Slc12a6, Slc12a9, Slc15a5, Slc19a1, Slc19a3,
Slc22a13, SLC22A9, Slc24a1, Slc24a4, Slc25a11, Slc25a17, Slc25a31, Slc25a36, Slc25a38, Slc25a39, Slc25a45, Slc26a8, Slc27a4, Slc29a1, Slc2a9, Slc34a2, Slc35f6, Slc36a3, Slc38a1, Slc38a11, Slc38a3, Slc38a5, Slc39a12, Slc39a3, Slc40a1,
Slc44a4, Slc45a1, Slc45a2, Slc46a3, Slc48a1, Slc4a4, SLC60A2, Slc66a1, Slc67a1, Slc6a20b, Slc7a8, Slc9a2, Slc9a7, Slc9a9, Slc9b1, SLCO1A2, Slco1c1, Slco4c1, SLCO6A1, SLFN11, SLFN12L, Slfn5, Slitrk6, Slk, Slpi,
Smad4, Smarcb1, Smc1b, Smc4, Smc6, Smim10l1, SMIM10L2B, Smim13, Smim17, Smim26, Smim3, Smim31, Smim43, Smim8, Smlr1, Smn1, Smyd3, Smyd4, Snai2, Snap25, Snd1, Snrnp27, Snrnp35, Snrpe, Snx10,
Snx19, Snx9, Socs4, Socs6, Sos1, Sowahc, Sp4, Spaca1, Spag1, Spag16, Spag4, Spag5, Spag6, Spag8, Spam1, Sparcl1, Spast, Spata16, Spata17, SPATA31F1, Spata45, Spcs3, SPDYE21, Spg11, Sphk1,
SPIN2B, Spink14, SPINK9, Spint1, Spint4, Spire2, Spmap2l, Spmip11, Spmip2, Spmip4, Spmip5, Spop, Spopl, Sppl2a, Sppl2c, Sptlc3, Srek1ip1, Srl, Srms, Srp72, Srpk2, Srpx, Sspn, Ssr2, SSX4B,
ST20-MTHFS, St3gal3, St3gal4, St6galnac1, St7l, St8sia3, St8sia4, Stat1, Stat4, Stk11ip, Stk25, Stk31, Stk4, Stmp1, Stt3a, Stx19, Stx5a, Stxbp4, Styx, Suclg1, Suds3, Sulf1, Sult1b1, SULT1C4, Sult2a1,
Sun5, Supt3, Svep1, Svil, Svip, Svs3a, Sybu, Syce2, Sycn, Sycp2, Sycp3, Syngap1, Synj2bp, Synpo2, Synrg, Syp, Syt13, Sytl2, Sytl5, Taar2, TAAR8, Taar9, Tacc1, Tacc2, Tacr1,
Tada2a, Taf1b, Taf4b, Taf9, Tagap, Tango2, Tank, Tars2, TAS2R10, TAS2R13, Tas2r139, TAS2R14, Tas2r146-ps1, TAS2R4, Tbc1d15, Tbc1d21, Tbc1d22a, Tbc1d7, Tbc1d9, Tbccd1, Tbpl2, Tbrg1, Tbrg4, Tbxas1, Tceanc,
Tcf15, Tcf19, Tcf7l2, Tcim, Tdrd7, Tdrd9, Tead2, Tecr, Tecrl, Teddm1a, Telo2, Tent2, Polk, Tent4b, Tent5d, Tes, Tesmin, Tet1, Tex29, Tex36, Tex51, Tfap2b, Tfap4, Tfb2m, Tfdp1,
Tfec, Tfip11, Tg, Tgds, Tgfb3, Tgfbrap1, Themis, Thnsl1, Thyn1, Tiam1, Ticrr, Tie1, Tigd2, Tigit, Timm13, Timm17a, Tinagl1, Tiprl, Tktl1, Tktl2, Tlcd5, Tlr1, Tlr2, Tlr4, Tlr6,
Tlr7, Tm4sf20, Tm7sf3, Tma16, Tma7, Tmbim1, Tmc1, Tmed4, Tmem139, Tmem156, Tmem161a, Tmem167, Tmem179b, Tmem182, Tmem183a, Tmem186, Tmem200c, Tmem203, Tmem207, Tmem212, Tmem215, Tmem216, Tmem219, Tmem223, Tmem234,
Tmem238l, Tmem243, Tmem268, Tmem270, Tmem60, Tmem70, Tmem71, Tmem81, Tmem91, Tmem94, Tmem98, Tmf1, Tmigd1, Tmprss11a, Tmprss11d, Tmt1a, Tmx1, Tmx3, Tnfrsf11b, Tnfsf10, Tnk1, Tnks2, Tnn, Tnnt1, Tnpo2,
Tnrc6b, Tomm20l, Tomm34, TP63, Tpcn1, TPD52L3, Tph2, Tpk1, Tppp2, Tpr, Tprg1, Tpst1, Tpte, Trap1, Trappc5, Trat1, Treml2, Trhr, Trim26, Trim28, Trim38, Trim43b, Trim45, Trim5, Trim50,
Trim55, TRIM6-TRIM34, Trim7, Triml2, Trmt10a, Trmt13, Trmt2b, Trp53rkb, Trpc5os, Trpc7, Trpm6, Trpv2, Tsc22d4, Tsg101, Tspan32, Tspan33, Tspan6, Tspyl4, Tssk4, Ttc1, Ttc29, Ttc32, Ttc8, Ttf2, Ttll2,
Tub, Tusc2, Txk, Txnl4a, Tyrp1, Tyw1, Uba2, Ubap2l, Ubb, Ubd, Ube2d3, Ube2v2, Ube2z, Ube3c, Ube4a, Ubl4a, Ubxn11, Ufsp1, Ugcg, Ugt1a6a, Ugt1a7c, Ugt2a2, Ugt2a3, Ugt3a2, Ulk4,
Umod, Unc13c, Unc13d, Unc93b1, Ung, Upk1b, Uprt, Uqcrb, Urm1, Usp25, Usp4, Usp44, Usp48, Usp53, Usp6nl, Usp9y, Uts2b, Uty, Uxt, Vamp1, Vapb, Vars2, Vat1l, Vbp1, Vcam1,
Vdac2, Vgll1, Vhl, Vipas39, Virma, Vma12, VN1R4, VN1R5, Vps25, Vps33b, Vps36, Vps39, Vps41, Vps4a, Vsig1, Vsig4, Vsnl1, Vwa3a, Vwa3b, Vwa5a, Wars2, Wasf3, Washc4, Wdcp, Wdfy1,
Wdhd1, Wdpcp, Wdr18, Wdr37, Wdr43, Wdr74, Wee1, Wfdc9, Wipf2, Wls, Wnk3, Wnt8b, Wscd2, Xaf1, Xcl1, Xcr1, Xiap, Xkr6, Xpot, Xrcc4, Yap1, Ybey, Yes1, Yipf4, Yipf5,
Ypel5, Ywhaz, Zbbx, Zbp1, Zbtb10, Zbtb11, Zbtb12, Zbtb14, Zbtb17, Zbtb24, Zbtb7a, Zc2hc1a, Zc2hc1c, Zc3h12d, Zcchc4, Zcchc7, Zdhhc14, Zdhhc18, Zfhx4, Zfp146, Zfp212, Zfp217, Zfp239, Zfp260, Zfp329,
Zfp366, Zfp42, Zfp422, Zfp511, Zfp516, Zfp536, Zfp57, Zfp672, Zfp69, Zfp697, Zfp711, Zfp750, Zfp775, Zfp800, Zfp830, Zfyve1, Zfyve27, Zic3, Zkscan17, Zkscan4, Zmpste24, Zmym5, ZNF121, ZNF189, ZNF205,
ZNF233, ZNF25, ZNF266, ZNF34, ZNF345, ZNF395, ZNF429, ZNF444, ZNF558, ZNF724, ZNF780A, ZNF791, ZNF845, Znhit3, Znrf1, Zpld1, Zpr1, Zrsr2, Zscan21, Zswim8, Zup1, Zxdc
